Organism: Homo sapiens
Source: Harmonizome dataset MW Enzyme Metabolite Associations
Set type: metabolite
Association: protein-metabolite associations from low-throughput or high-throughput metabolomics studies
Measurement: association by data aggregation

Genes (7):
NDUFS1, NDUFS2, NDUFS3, NDUFS7, NDUFS8, NDUFV1, NDUFV2

Set: Ubiquinone-1
A compound composed of the standard 2,3-dimethoxy-5-methylbenzoquinone nucleus common to ubiquinones; and a side chain of a single isoprenoid unit. (Chemical Entities of Biological Interest Ontology, CHEBI_46234)
Link: https://www.kegg.jp/entry/C00399
